Q Fever
Homo sapiens, Enrichr library DisGeNET

Set type: genes associated with a disease
Resource: https://www.disgenet.org

Genes (15):
CCL2 CCL5 CLOCK DHCR24 FLOT1 HMGCR IFNG IL10 LDLR LSS NUPR1 RBBP8 STAT3 TNF TNFRSF1B
